Organism: Homo sapiens
Source: KEA3, HIPPIE library
Content: binding partners from HIPPIE

Interacting proteins (13):
- CALCOCO2 (calcium binding and coiled-coil domain 2)
- CRK (CRK proto-oncogene, adaptor protein)
- HNRNPH2 (heterogeneous nuclear ribonucleoprotein H2)
- HSP90AA1 (heat shock protein 90 alpha family class A member 1)
- HSP90AB1 (heat shock protein 90 alpha family class B member 1)
- MDFI (MyoD family inhibitor)
- PPIE (peptidylprolyl isomerase E)
- PRPF31 (pre-mRNA processing factor 31)
- RBPMS (RNA binding protein, mRNA processing factor)
- TIA1 (TIA1 cytotoxic granule associated RNA binding protein)
- TNKS2 (tankyrase 2)
- TRIM25 (tripartite motif containing 25)
- WIPF1 (WAS/WASL interacting protein family member 1)

Kinase: FASTK (Fas activated serine/threonine kinase)
